ZNF189 human tf ARCHS4 coexpression
Homo sapiens, Enrichr library ARCHS4 TFs Coexp

Set type: genes whose expression correlates most with the named gene across public RNA-seq samples
Resource: http://amp.pharm.mssm.edu/archs4

Genes (299):
AC110299.5 ACOX1 ACP4 ACVR1C ALG13 AMER3 ANKH APOH ARB2A ARFGEF2 ARHGAP10 ARIH2 ARMCX6 ATP2B1 ATP5PDP3 ATP8B3 ATP9A B4GALT6 BBIP1 BBS7 BCO1 BLTP1 BMS1P12 BMS1P15 BPNT1
BTG2 C10orf95 C2CD4B C2orf68 C2orf72 CAPRIN2 CCDC47 CCNB1IP1P1 CCT4P1 CDK13 CDKN2B CDS2 CEP15 CEP68 CFC1B CGRRF1 CH17-258A22.4 CHCHD2P7 CHDH CHRNB2 CHST9 CLCN5 CLIC1P1 CNPY2 CNTN4
COPS4 CPOX CSNK1A1 CTBS CTC-209L16.1 CTC-498M16.3 CYB5D2 CYP4F3 DACT1 DARS2 DCDC2 DCP1B DGKI DIP2C DST ECE2 EDEM3 EDIL3 ELL2 EML5 EPM2AIP1 ERBIN ERG ERO1B ETV6
F10 FAM120A2P FAM133CP FAM171B FAM222A FAM76A FDPSP7 FIZ1 FUOM GCG GLIS3 GLRB GNS GOLT1A GPR146 GPR75-ASB3 GSAP GSTM3P1 GTF2A1L HADHAP1 HEPACAM2 HIGD1AP1 HLCS HLTF HMGB1P47
HNF4A HNRNPA1P68 HNRNPA1P72 HOOK1 HSD17B4 HSDL2 HTR3C IGHV5-78 INTS9 ISL1 ISOC1 JRKL KARS1P2 KCNA5 KRT18P41 LIPC LPGAT1 LTB4R2 LYLDT1 MAN1A1 MAP2K1 MAP3K5 MAPK13 MEIS1 MFSD6
MIA2 MIEF1 MIMS1 MLIP MNX1 MRPL49P1 MSH3 MTCO1P14 MTCO1P24 MTIF2 MTND5P2 MTUS1 NCKAP1 NKAPL NME5 NOL4 NOP9 NPFFR2 NR0B1 NRADDP NUDT9 OCLN OCRL OGFOD3 OR4A14P
OR7E47P PABIR1 PANK3 PARVB PCF11 PCSK2 PDZK1 PEG3 PER3 PGAM1P7 PGAP6 PHF20L1 PHKG1 PIGP PIKFYVE PON3 PPP1R36 PPP3CA PPP4R2 PPP4R4 PPY PRAMEF14 PRKCE PRR14L PRUNE2
PTEN PTPN20 PTPRM QPCT RAB6C-AS1 RALGAPA1 RASA2 RBAK-RBAKDN RBM39 REEP3 RGS20 RGS4 RHOU RIBC1 RIC3 RIN2 RNF183 RNF217 RP1-102E24.9 RP11-129B9.2 RP11-18B3.3 RP11-203I2.2 RP11-231N9.1 RP11-339B21.8 RP11-385J1.3
RP11-397E7.4 RP11-407N17.3 RP11-466F5.6 RP11-480G7.2 RP11-506B6.7 RP11-578F21.3 RP11-5A11.1 RP11-632K20.2 RP11-886H22.1 RP11-9J18.1 RP13-104F24.1 RP5-981L23.2 RPL5P33 RSPRY1 RTL10 RUNDC1 RWDD2B SAR1B SCG5 SDHD SDSL SEC22B SECISBP2L SERPINA1 SETD3
SETP20 SETP21 SGCB SIM2 SLC15A4 SLC17A4 SLC23A3 SLC30A6 SLC35G2 SLC48A1 SLC9D1 SMARCA1 SMG1P4 SMIM19 SMIM21 SMLR1 SNX30 SPAG8 SPIN3 SPIRE1 SSTR1 SSTR3 SSX6P ST8SIA3 STARD3NL
STEAP2 STXBP5L SUGCT SUSD6 TAB3 TAF1C TCEAL1 TCP1P1 TCTA TGDS TJP1 TMC3 TMEM181 TOP2B TOR1AIP2 TP53INP1 TPM3P9 TRIM2 TRIM49 TRIP11 TSC1 TSPAN2 TSPYL1 UBR2 UNC5CL
UNC79 UNC80 USP31 USP41P VPS13A VPS25 WDFY3 WDR19 WDR7 WDR97 WHAMMP2 XYLT2 YPEL2 ZFP14 ZFR ZMAT1 ZNF12 ZNF236 ZNF252P ZNF33A ZNF654 ZNF658 ZNF706 ZNF879
